# SMN-Sm protein complex (GO:0034719)

Organism: Homo sapiens
Source: miEAA, GO Annotations indirect mature

microRNAs (361):
hsa-miR-500b-3p, hsa-miR-1206, hsa-miR-3664-3p, hsa-miR-4267, hsa-miR-495-3p, hsa-miR-3161, hsa-miR-4722-5p, hsa-miR-548x-5p, hsa-miR-616-5p, hsa-miR-1247-3p, hsa-miR-4659b-5p, hsa-miR-1343-3p, hsa-miR-2276-3p, hsa-miR-6512-3p, hsa-miR-6513-5p, hsa-miR-26b-5p, hsa-miR-5590-3p, hsa-miR-548n, hsa-miR-6779-5p, hsa-miR-3689a-3p, hsa-miR-371a-5p, hsa-miR-5591-3p, hsa-miR-6077, hsa-miR-3190-3p, hsa-miR-149-5p,
hsa-miR-192-5p, hsa-miR-6720-5p, hsa-miR-7114-5p, hsa-miR-548g-5p, hsa-miR-6715a-3p, hsa-miR-6858-3p, hsa-miR-3194-3p, hsa-miR-3123, hsa-miR-6778-3p, hsa-miR-6510-3p, hsa-miR-30b-3p, hsa-miR-937-5p, hsa-miR-1304-3p, hsa-miR-146a-5p, hsa-miR-4767, hsa-miR-5001-3p, hsa-miR-526b-5p, hsa-miR-564, hsa-miR-4766-5p, hsa-miR-498-5p, hsa-miR-548l, hsa-miR-484, hsa-miR-888-5p, hsa-miR-6830-5p, hsa-miR-4662b,
hsa-miR-4649-3p, hsa-miR-4668-5p, hsa-miR-4452, hsa-miR-3941, hsa-miR-6791-3p, hsa-miR-7847-3p, hsa-miR-4422, hsa-miR-4680-3p, hsa-miR-940, hsa-miR-5703, hsa-miR-1306-5p, hsa-miR-501-3p, hsa-miR-331-3p, hsa-miR-124-3p, hsa-miR-6890-3p, hsa-miR-8080, hsa-miR-630, hsa-miR-502-3p, hsa-miR-939-3p, hsa-miR-7854-3p, hsa-miR-1303, hsa-miR-500a-3p, hsa-miR-4699-3p, hsa-miR-6089, hsa-miR-4436b-5p,
hsa-miR-6854-5p, hsa-miR-149-3p, hsa-miR-6715b-3p, hsa-miR-6774-5p, hsa-miR-302a-3p, hsa-let-7g-3p, hsa-miR-4456, hsa-miR-4638-5p, hsa-miR-520h, hsa-miR-3612, hsa-miR-377-5p, hsa-miR-3187-5p, hsa-miR-30a-5p, hsa-miR-6836-3p, hsa-miR-7703, hsa-miR-142-5p, hsa-miR-3155b, hsa-miR-372-3p, hsa-miR-520e-3p, hsa-miR-6771-5p, hsa-let-7b-5p, hsa-miR-6888-5p, hsa-miR-5011-5p, hsa-miR-5704, hsa-miR-4685-5p,
hsa-miR-4759, hsa-miR-20a-5p, hsa-miR-512-3p, hsa-miR-4709-3p, hsa-miR-643, hsa-miR-373-3p, hsa-miR-302d-3p, hsa-miR-137-3p, hsa-miR-302e, hsa-miR-642a-3p, hsa-miR-520d-3p, hsa-miR-6829-3p, hsa-miR-125b-5p, hsa-miR-3614-5p, hsa-miR-4789-3p, hsa-miR-576-3p, hsa-miR-2861, hsa-miR-372-5p, hsa-miR-548c-3p, hsa-miR-6883-3p, hsa-miR-3155a, hsa-miR-6833-5p, hsa-miR-148b-3p, hsa-miR-1285-3p, hsa-miR-367-3p,
hsa-miR-6856-3p, hsa-miR-6796-3p, hsa-miR-4681, hsa-miR-4428, hsa-miR-424-3p, hsa-miR-340-5p, hsa-miR-30c-1-3p, hsa-miR-512-5p, hsa-miR-24-3p, hsa-miR-4647, hsa-miR-3689c, hsa-let-7a-2-3p, hsa-miR-4516, hsa-miR-215-5p, hsa-miR-4318, hsa-miR-4728-5p, hsa-miR-6788-5p, hsa-miR-3911, hsa-miR-6742-3p, hsa-miR-6499-3p, hsa-miR-1910-3p, hsa-miR-5197-3p, hsa-miR-200c-3p, hsa-miR-101-3p, hsa-miR-1295b-3p,
hsa-miR-6780a-5p, hsa-miR-7162-3p, hsa-miR-186-3p, hsa-miR-6849-3p, hsa-miR-4768-3p, hsa-miR-4433b-5p, hsa-miR-485-5p, hsa-miR-4772-3p, hsa-miR-106b-5p, hsa-miR-132-3p, hsa-miR-92a-3p, hsa-miR-490-3p, hsa-miR-411-5p, hsa-miR-1908-3p, hsa-miR-660-3p, hsa-miR-193a-3p, hsa-miR-106a-5p, hsa-miR-196a-3p, hsa-miR-642b-3p, hsa-miR-329-3p, hsa-miR-4736, hsa-miR-6856-5p, hsa-miR-5189-5p, hsa-miR-8485, hsa-miR-500a-5p,
hsa-miR-4662a-3p, hsa-miR-649, hsa-miR-548h-3p, hsa-miR-509-5p, hsa-miR-6741-3p, hsa-miR-519d-3p, hsa-miR-6808-5p, hsa-miR-615-3p, hsa-miR-302b-3p, hsa-miR-6778-5p, hsa-miR-548ac, hsa-miR-15a-3p, hsa-miR-1273h-5p, hsa-miR-193b-3p, hsa-miR-6883-5p, hsa-miR-520b-3p, hsa-miR-8081, hsa-miR-4536-5p, hsa-miR-6837-5p, hsa-miR-7160-5p, hsa-miR-6516-3p, hsa-miR-6860, hsa-miR-6823-5p, hsa-miR-10a-5p, hsa-miR-4426,
hsa-miR-1234-3p, hsa-miR-1262, hsa-miR-577, hsa-miR-575, hsa-miR-4434, hsa-miR-510-5p, hsa-miR-1205, hsa-miR-6758-5p, hsa-miR-6852-5p, hsa-miR-363-3p, hsa-miR-3689b-3p, hsa-miR-362-3p, hsa-miR-4418, hsa-miR-4433a-3p, hsa-miR-5589-5p, hsa-miR-7106-5p, hsa-miR-3613-3p, hsa-miR-4257, hsa-miR-665, hsa-miR-2467-3p, hsa-miR-296-3p, hsa-miR-5187-3p, hsa-miR-376b-3p, hsa-miR-17-5p, hsa-miR-4731-5p,
hsa-miR-4457, hsa-miR-302c-3p, hsa-miR-4743-5p, hsa-miR-337-3p, hsa-miR-802, hsa-miR-6735-3p, hsa-miR-155-5p, hsa-miR-661, hsa-miR-766-3p, hsa-miR-4717-5p, hsa-miR-320a-3p, hsa-miR-1281, hsa-miR-410-3p, hsa-miR-509-3-5p, hsa-miR-6509-3p, hsa-miR-3148, hsa-miR-612, hsa-miR-218-5p, hsa-miR-324-5p, hsa-miR-183-5p, hsa-miR-196a-5p, hsa-miR-6746-5p, hsa-miR-6893-5p, hsa-miR-603, hsa-miR-6511a-5p,
hsa-miR-23b-5p, hsa-miR-7113-5p, hsa-miR-6124, hsa-miR-4427, hsa-miR-548aj-5p, hsa-miR-627-5p, hsa-miR-3913-5p, hsa-miR-1827, hsa-miR-4284, hsa-miR-548d-3p, hsa-miR-766-5p, hsa-miR-548bb-3p, hsa-miR-5690, hsa-miR-4330, hsa-miR-3714, hsa-miR-3165, hsa-miR-373-5p, hsa-miR-200a-3p, hsa-miR-6721-5p, hsa-miR-508-5p, hsa-miR-20b-5p, hsa-miR-599, hsa-miR-16-5p, hsa-miR-6884-5p, hsa-miR-455-3p,
hsa-miR-6888-3p, hsa-miR-92b-3p, hsa-miR-5688, hsa-miR-551b-5p, hsa-miR-23a-5p, hsa-miR-6783-3p, hsa-miR-5590-5p, hsa-miR-383-3p, hsa-miR-4738-3p, hsa-miR-650, hsa-miR-5571-5p, hsa-miR-4701-3p, hsa-miR-6807-5p, hsa-miR-4433a-5p, hsa-miR-4695-5p, hsa-miR-4470, hsa-miR-454-5p, hsa-miR-6811-5p, hsa-miR-6086, hsa-miR-28-5p, hsa-miR-4776-3p, hsa-miR-30c-2-3p, hsa-miR-6799-5p, hsa-miR-6511b-5p, hsa-miR-548f-5p,
hsa-miR-450a-1-3p, hsa-miR-660-5p, hsa-miR-4646-3p, hsa-miR-6736-5p, hsa-miR-4793-3p, hsa-miR-330-3p, hsa-miR-2053, hsa-miR-6894-5p, hsa-miR-3122, hsa-miR-887-5p, hsa-miR-520g-3p, hsa-miR-7977, hsa-miR-877-3p, hsa-miR-6785-5p, hsa-miR-342-3p, hsa-miR-1233-5p, hsa-miR-541-3p, hsa-miR-4537, hsa-miR-526b-3p, hsa-miR-34a-5p, hsa-miR-3120-3p, hsa-miR-4665-3p, hsa-miR-493-5p, hsa-miR-5186, hsa-miR-4531,
hsa-miR-421, hsa-miR-4485-5p, hsa-miR-6516-5p, hsa-miR-3120-5p, hsa-miR-32-5p, hsa-miR-1228-3p, hsa-miR-25-3p, hsa-miR-4478, hsa-miR-93-5p, hsa-miR-4432, hsa-miR-3665, hsa-miR-4680-5p, hsa-miR-21-5p, hsa-miR-219b-3p, hsa-miR-6500-3p, hsa-miR-186-5p, hsa-miR-548as-3p, hsa-miR-548e-5p, hsa-miR-520a-3p, hsa-miR-4659a-5p, hsa-miR-6749-5p, hsa-miR-6134, hsa-miR-654-5p, hsa-miR-1307-3p, hsa-miR-371b-5p,
hsa-let-7d-3p, hsa-miR-3929, hsa-miR-376a-3p, hsa-miR-190a-3p, hsa-miR-183-3p, hsa-miR-4676-5p, hsa-miR-219a-2-3p, hsa-miR-374b-5p, hsa-miR-548z, hsa-miR-7107-5p, hsa-miR-520c-3p
